Organism: Homo sapiens
Source: ChIP-Atlas target genes
Method: ChIP-seq peaks within 1 kb of the transcription start site, averaged over public experiments; at most 1,000 genes are listed

Genes ranked by mean peak score (1000):
TSC22D4, RABGAP1L, ATF7IP, NEGR1, FEM1C, HIP1R, ZNF48, SEPHS1, NPAS4, XKR7, IQSEC3, PIP4P2, MTRNR2L2, SEPHS2, RCAN1, CELSR3, SIAH1, FMN2, PPP2R2B, TMEM208, FBXL9P, ELF1, GLRA1, MTRNR2L8, L1CAM,
SPDYE14, SPDYE10, ADD3, HAP1, PGK1, HTR5A, RUNX2, DLX2, PTEN, KLLN, HSBP1L1, FAF1, EPHA10, MAP2K5, CPLX2, REEP2, CBX8, HOXC6, HOXC4, FRY, SCRT1, FOXN4, PRKCE, RAB37, ZZZ3,
SARAF, MDM2, YLPM1, ST7, AMACR, ARHGAP29, SST, ATXN2, ORMDL3, KDM2A, TRIM2, MDC1, MAPK8IP2, INSM2, CYB5R4, SPRED1, EOLA1, NRN1L, MSH3, DHFR, ZYG11B, CDC20B, SPAG8, LRP8, POLR2J3,
MKLN1, IFI27L1, DDX24, FYN, YAP1, LMO4, CHGB, PLD1, PSIP1, CDC42BPA, LHFPL5, ZNF233, PTPRN, SNAP25, DSTYK, MTF2, ARHGEF6, MC1R, EMC4, NBEA, MAB21L1, HPCA, IFT81, HTR3A, JAKMIP2,
ZFC3H1, THAP2, STMN3, MBNL1, ADGRF4, ORC4, MBD5, MICALL1, ACBD5, SLC38A1, MRPL55, DNAJC22, FOXN2, MAP2K6, DNAJC6, ACVR1, PLK3, WDR37, RAB30, SLC12A5, THAP11, NFIA, SCAF8, KMT5A, OGDHL,
GLS, PMM1, NPPB, CACHD1, BRD4, ADGRF2P, RIMBP3C, RIMBP3B, LGALS8, VGF, VGLL4, C12orf57, INKA2, DDX20, UBE2L3, ANKRD36C, UNC80, STAT3, DISP1, NDUFS7, PRR14L, NIPBL, TEF, RSAD1, SLC39A3,
RIMBP3, ANKRD36B, KATNB1, DUSP6, HES3, ATG5, TMCC2, MMP24, RFFL, KCNH6, CDKL5, SRCAP, LOC730183, BAHCC1, BARHL1, ANK1, TMEM181, HEATR1, GRM1, CHGA, CPNE9, CWC25, POC5, RGS16, KSR2,
CCDC92B, VWC2L, GPC5, RBMS3, RANBP3L, SRRM3, PHTF2, ZNF449, EDEM2, CAPNS1, TSEN2, KCNK12, ARHGAP18, YARS2, ARB2A, LRIG3, ADIPOR1, ZBTB17, SSX2IP, PAXBP1, PGBD5, PHF21A, MEGF10, LAMP1, DRAP1,
C11orf68, CHRNB2, NDUFS6, SMAD3, PHOSPHO1, ARSG, WDR7, SPAG9, CLIC4, BASP1, GBA1, NTSR2, NRG2, IL17F, THYN1, ACAD8, SMARCD2, PDE1C, UACA, ERBB3, HEXIM2, SYNPO2, RBBP5, CHRM4, SCRT2,
POLR3E, PBK, ZNF221, PLCE1, GJA10, HEBP1, BICDL1, C11orf52, STK40, SUGT1, HOXA5, TRIP4, SVOP, KCNA1, VWA7, MAML1, KDM3A, KIAA0319, CPN2, ATP2C1, CELF2, ETF1, PHIP, AKAP11, NPTXR,
STX16, RANBP3, CLCN3, COMMD2, WDR74, AARS2, TSC22D2, HOXC5, GTF3C3, LCORL, TMEM101, CALM1, MARCHF4, FGD4, PDE4C, CCDC88A, TP53I13, SCAMP5, TBL1X, MRPS15, SCGN, ATP5F1B, SEZ6, PTK2, CRNKL1,
CFAP61, CDK11A, H4C3, RNF182, IFIT3, BACH2, HDAC2, EBF3, EIF2B5, CITED2, PEX3, ADAT2, IRF9, FAM3C, PPP6R1, GRM2, AVPI1, PMVK, MED23, ATXN7L2, TTC13, NME1-NME2, NME1, SEZ6L2, ASPHD1,
IFI6, BCL6, NRSN1, PCM1, KLF11, HS3ST2, SF3A3, RBM17, CREM, ZNF34, SLC16A6, CLASP2, RPL27, VLDLR, DBP, ANKRD36, ZNF428, TMEM52, NUF2, MED15, RTN4, TPH2, SPAG7, USP14, HPF1,
CCT5, ATPSCKMT, BEND6, IFI44L, BEND5, ZNF394, RNF144B, PLCH1, WDR70, SPRING1, RNFT2, MOV10L1, CSK, HEXA, DPY19L4, GTF2H2C, CDIP1, SNRPB, PPP1R3D, FAM217B, ZNF226, ZFYVE19, PCMT1, DNAJC17, SLC25A27,
CYP39A1, ZNF285CP, YARS1, S100PBP, NUP107, ADAMTS6, POU3F2, CEP135, OTULINL, COG2, BMF, SOX4, TBC1D9, AGTPBP1, CCNL1, OCEL1, AURKAIP1, MICAL3, GEM, PRUNE2, PIP5K1B, RBL1, UBA1, RBM27, RAPGEF4,
CHD9, ANXA9, TDP2, ACOT13, RFC1, GRIA2, PIPOX, PKN2, RBM28, RNF145, PAFAH2, GPR158, OPRM1, ZNFX1, TMEM242, RTL8B, ANKDD1B, SEMA6D, PDK3, ANKRD13A, SCG3, KANSL3, EPRS1, SSBP1, NOC4L,
DDX51, ID2, AIF1L, AFF4, ADGRE5, TEFM, TSEN54, CASKIN2, MFF, LIG3, IGF1R, ADAM22, HMGCR, ZNF875, ATXN7, HRH3, E2F6, SMG8, AP3B2, ADGRB2, NOL4, IPO4, BAX, WFDC3, UBE2J1,
RPS7, RNF130, INTS12, GSTCD, DNTTIP1, EXTL2, CLVS1, STC1, DCLRE1B, AP4B1, LRRC26, ADAM17, PLD3, LRRC1, C19orf47, SLC24A1, INTS14, AIP, AATF, DPYSL5, CCPG1, PIERCE2, BPNT1, ECH1, FAM227B,
FAM20C, DTWD1, STX18, S100A8, ERCC5, NCBP3, MARCHF11, DHX8, PRRG2, NOSIP, USP44, GTF2H2C_2, SOX2, RPTOR, MRPS31, H4C12, CAMKK1, PRDX1, FAM234A, LRRC59, FAM222A, DLC1, BMS1, USPL1, HMGB1,
EMC9, ZBTB2, FOXJ3, C17orf75, NCDN, KIAA0319L, DRD2, DPP9, BCAR3, NSFL1C, NOG, SETD7, MAPRE2, TRIM67, MDP1, G6PC3, DRG2, TBCC, GCFC2, BICRAL, RBM45, FKBP7, L3MBTL3, DCP1A, CBX6,
ATP2B4, ZNF416, XPO1, WDR36, TRERF1, MAP4, SLC7A6OS, RWDD1, PRMT7, TACO1, KDM2B, COMMD4, ATP6V0D1, VSTM2B, UCHL5, RO60, PLEKHG2, MRPL53, LRRC10B, BAZ2A, PROSER3, INTS10, HSPB6, APOLD1, MRPL34,
CASK, ULBP1, HEATR5A, FBXW7, FRA10AC1, CDIPT, NDUFAF5, GAS1, ESF1, CTNNA1, CALD1, TRMT61B, CDK5RAP1, CAND1, CCNH, TRIM8, HAUS5, TMEM14C, SLC16A14, GPR6, ZC3H6, WDR11, RUBCN, LGALS1, FYTTD1,
MORF4L1, DELE1, TRIM36, SAMD4B, PARP1, KMT2A, RESF1, TRIM52, GOT1, PDE4D, NOL3, EXOSC6, SLC25A21, POLE4, HIPK1, PEMT, HLTF, FREM2, CNIH3, ZMYND12, PPCS, NEDD4L, CCDC30, WDR24, UBB,
POLR3F, H4C15, H4C14, DZANK1, CRH, SNRPE, NUP153, MBD1, TOB2, SLC33A1, RUNDC3A, PLAC8, HTR1A, EEF2, SOD2, TNPO1, STOML1, PFN1, THSD7A, NOC3L, TGIF1, ZMPSTE24, PSMF1, PEPD, DDIT4,
STX4, NUTM1, NOP10, NDUFB7, NEBL, RTEL1, PSPC1, PPIL3, NIF3L1, CALCOCO1, TOP3B, ZBTB25, ZBTB1, GTPBP3, ANO8, VTA1, PIK3R3, PDE4B, NMBR, ITPRIP, GATAD1, TSR3, RANBP2, PDXDC1, GNPTG,
EGLN2, SIRT4, NUP133, EPC1, ZFYVE27, EIF2D, DNER, CRADD, CCAR2, ADPRS, TSTD2, NCBP1, HNRNPD, TATDN3, NSL1, EVI5, MRPL44, MEIS1, WASHC2A, PRMT5, PTPRS, POLR2C, YWHAQ, PGD, GINS3,
ZNF530, NKIRAS1, FCHSD2, RNF220, GGNBP2, MRPL4, DDX1, ST6GALNAC2, SNRPB2, STMND1, ATIC, NEU1, CUEDC2, ABCB10, SLC1A5, ARL8B, MBNL2, LEMD3, TEX261, SSBP2, ODC1, CXXC1, NSG2, PAQR4, DGLUCY,
XKR4, USP30, PAK1IP1, LNPEP, C6orf52, PET117, KAT14, JMJD1C, PSMD3, ELP3, ARHGEF1, ZNF37A, MAP6D1, MRPS23, AGA, PTPRD, HES1, ZNF224, UTP11, SLX4IP, HERC5, SURF6, MAPK8IP1, GPAM, ZBTB45,
WASHC2C, SNAPC3, PRKDC, MCM4, ZNF155, WWOX, STAMBPL1, FOXP1, DTD2, SMU1, KCTD5, GREM2, ADGRL1, PIK3IP1, NRL, TSPAN10, NPLOC4, FUS, ZNF3, PKIG, KATNA1, GPR78, ZNF576, TIMM13, S100A4,
IRGQ, CFAP418, ZNF281, PGRMC2, CBFA2T2, ARL6IP1, ABHD12, MOB4, GTF2H2, TRMO, SEMA6A, NOL7, LYPD5, HSPA4, CLTC, SOAT1, YIF1A, SPNS1, GADD45A, FAM110B, DHTKD1, TEX19, RRP1B, HSF2BP, VAMP1,
SYBU, SLFN12, RHBDD1, RAI14, RAD54L2, LONP2, LDHA, IRS1, HDAC4, ABCC11, RBM42, CDC16, CCDC33, ABLIM1, ZBED3, SKIDA1, SH3GL3, MRPL3, SUGCT, RBM12, PCK2, MPLKIP, KCNH4, GABRG2, CPNE4,
CPNE1, STAT6, MTHFD2L, SEMA3C, MCM3, ICAM4, RTL8A, PCNA, GCHFR, FBXO32, DHDDS, ARHGAP35, ZCCHC3, VSNL1, TMEM187, TM9SF1, OPA1, HES6, HCFC1, DNAJC11, AAR2, UTP3, RCAN2, FBXW9, ZNF138,
TFPT, PRPF31, KLHL15, C19orf53, DAB1, ZNF580, TTC4, TBC1D13, STK25, RGPD2, RGPD1, NPDC1, GLG1, PPM1H, CCNC, TMEM14B, NR1H2, NBPF1, ZNF284, ZCCHC4, CCDC74A, ANKHD1-EIF4EBP3, ANKHD1, MAT2A, ILF2,
ARF3, SCFD1, PIAS4, NREP, FBRS, ANKRD34C, SLC7A11, PPP2R5C, FAM174C, DHRS13, CHRNA9, ZNF165, NCALD, ITFG2, BTG1, ARL1, PARP16, TDG, STK17B, HECTD1, TIMM50, MRPL21, IGHMBP2, HMGN3, FOXQ1,
ACSL6, UNC13A, SUPT7L, SLC4A1AP, PLCXD2, MAN2C1, TSEN15, UCKL1, TMEM259, PPFIBP1, LRFN2, HOXA9, CSDE1, AKAP7, SRSF6, RABGGTA, HIRIP3, DMAP1, DDX19A, RMND1, NEURL2, MRPL39, CTSA, DCPH1, H4C4,
EFR3A, EAPP, ZNF839, MAP6, DDX41, TCF4, KCNB1, EFCAB14, ACIN1, ZBTB38, TMEM186, SLC39A13, PMM2, PHF5A, ACO2, UGDH, MTARC1, GIPC1, BICD1, ZNF45, TSFM, NR1D2, GORASP2, RBSN, HSP90AB1,
MTIF2, ZNF510, CRIPTO, LEMD2, HSPE1-MOB4, HSPE1, HSPD1, BLCAP, TMEM145, SRSF11, RASSF4, LRRC40, KDM1A, PBLD, HNRNPH3, EHBP1, ZFP64, SRP54, CLU, ZNF609, ZNF497, TRMT2A, RTTN, RANBP1, NDUFAF1,
HOXB5, ZNF527, TIGD1, SAYSD1, METTL9, EIF4E2, SF3B6, GFRA3, FAM228B, CTXN2, CCDC59, TSC2, PDE12, NTHL1, NCAM1, MAZ, PPP1CC, AP3B1, ZBTB4, POLR2A, POLDIP3, MITD1, ANXA2R, SLC44A1, HBP1,
FANCL, CDK5RAP3, CCNO, TOMM6, PRELID3A, PDGFD, CSRNP2, ACSL3, SPECC1, LRRC37A3, TRPM3, MTUS1, PTPN14, PHLDA1, NANS, MYLK4, DCAF10, ANTKMT, TJP3, NLRC5, GAPDH, HEMK2, TOB1, RIPOR3, PVALB,
PRRC2A, LOC112694756, DCP1B, SPOP, RPL37, QSER1, NGDN, ISG20, XTBD1, ZNF668, ZNF646, SLC6A5, PIGL, MYL6B, H4C11, DLX6, ADPGK, ZMAT2, RPS12, PRKAB2, KMT2D, CHD1L, ZNF341, VPS26C, SLC35C1

Factor: ZBTB44 (zinc finger and BTB domain containing 44)
